Organism: Mus musculus
Source: RegNetwork

Targets (2):
mmu-miR-132-3p, mmu-miR-212-3p

Regulator: Gnrh1 (gonadotropin releasing hormone 1)
